Organism: Mus musculus
Source: MSigDB 2026.2.Mm, Mammalian Phenotype Ontology

Members (5):
- Gpx4 (glutathione peroxidase 4)
- Lancl1 (LanC (bacterial lantibiotic synthetase component C)-like 1)
- Lrrc46 (leucine rich repeat containing 46)
- Mff (mitochondrial fission factor)
- Pla2g3 (phospholipase A2, group III)

Gene list: MP_INCREASED_SPERM_MITOCHONDRIAL_SIZE
increased size of the cellular organelles responsible for energy production in the sperm mitochondrial sheath
Exact source: MP:0014467
